# lens fiber cell differentiation

Organism: Danio rerio
Source: FishEnrichr library Phenotype GeneRIF Predicted zscore
Set type: genes predicted for the term from their co-expression with genes already linked to it

Genes (123):
ctnna1, sox19b, hdac1, rarab, dkc1, irag2, snu13b, elavl2, esco2, rbpja, brca2, plk1, cdc25b, llgl2, sox3, nus1, plxnb2a.1, cdt1, rac1a, ddx39ab, smarca4a, ajuba, rrm2, ssrp1a, etv4,
hcfc1a, cnot8, bmb, chd7, ctnnb2, ccnd1, ahctf1, smyd5, sall4, sox11b, aurkb, flii, acvr2ba, elavl1a, tbp, mtrex, ryk, wdr43, unga, ruvbl1, ezh2, pak4, ttk, fbl, prmt6,
eomesa, mapk14a, sae1, cdk2, vrtn, aurka, uhrf1, asb11, dtl, snai1a, smad5, med24, tdgf1, mid1ip1l, tmprss4a, nanog, dock1, akap12b, gna13b, fgfr1a, racgap1, kif11, top2a, ncapd2, sass6,
cdh1, ctcf, bms1, gspt1l, pnn, ror2, mylipa, nucleolin, aspm, fzd7b, stm, epb41l5, nipblb, sp1, pwp2h, epcam, caprin2, tbx16, pard6gb, heatr1, cdc6, apela, desi2, axin1, pou5f3,
ddx27, znf574, tnpo2a, rad21a, lnx2b, st14a, ofd1, tjp3, slc43a1a, porcnl, cyp11a1.1, med27, brd2a, hmmr, jmjd6, vangl2, vox, gdf3, rbmx, dvl2, ncaph, nusap1, spns1
